positive regulation of phosphorylation
Homo sapiens, Harmonizome dataset GO Biological Process Annotations 2015

Any process that activates or increases the frequency, rate or extent of addition of phosphate groups to a molecule. (Gene Ontology, GO_0042327)

Link: http://amigo.geneontology.org/amigo/term/GO:0042327
Set type: biological process

Genes (837):
PLA2G1B, SEC31A, CARD14, MAP2K1, IFNA2, ADCY8, LTBR, PRKD1, IL21, NRG3, CCK, IFNL1, PKN1, PFKFB1, WNT7A, YIF1A, DUSP15, MDFIC, GH1, RAC1, PDPK1, ACE, DUSP19, ITGB1BP1, HSP90B1,
ADCY5, STK25, DBF4B, FGA, FGF2, FGF9, EDEM1, ADCY7, ADRB3, IFNW1, PROK2, FGF10, CTNNB1, WWC1, MAP3K8, GHR, AKT1, GPR37, BMP6, MUL1, NOD1, PPP2R5B, IGFBP4, MDFI, CRIPTO,
CCDC88A, BAX, RAPGEF1, MMP9, CD40, FGG, PREB, PLCE1, EPHA8, DDRGK1, PIK3R6, TIRAP, LAT, GSK3B, TERF2IP, MAP3K13, GCNT2, BMP8A, CCNB1, ANG, KITLG, CALCA, TNF, PINK1, NRG1,
UBB, CARTPT, ZNF622, ADAM9, MRE11, XDH, TP73, LEFTY1, DRD4, MALT1, ACVR2A, CD81, RAP1A, NRP1, HTR2C, SPHK1, ADCY6, CCND3, NTRK2, IL1A, DVL3, MYDGF, ABI1, WNT11, DUSP12,
CARD9, FFAR4, TGFB1, RAPGEF3, RB1CC1, C3, MAS1, LMNA, GRM5, LTF, ENG, YWHAB, CDK1, PDE6H, EDA2R, DDR2, GRK1, PRKACA, PSEN1, CD3E, WNT3A, STRADA, OSM, PPARGC1B, CLCF1,
PLAUR, BCL2, PRKACG, IFNE, RAP1B, BMPR2, FCER1A, ADRA2C, BIRC7, SHC1, UNC119, PDCD10, BMP5, TGFB3, SPDYA, ARL6IP5, GAS6, ERBB2, MAP3K14, MAPK8IP2, DNAJB9, THBS4, IFNA5, DSCAM, ARL2BP,
CAMP, DNAJC3, IFNA16, PRKAR2A, MAP3K1, SCIMP, RSPO1, FGF1, IFNA7, CD80, RPS6KA4, HES5, JTB, HAX1, BMP2, GAREM1, AREG, CDK2AP1, STK4, TAOK1, BAG4, TNIK, CXCR4, CCR1, NEK10,
ANKRD6, DOCK7, CACUL1, MT3, AIF1, PRKAG1, ADCY3, MAPK10, ELANE, SLC11A1, P2RX7, COPS8, CDC42, TGFA, IQGAP1, GDF3, KNDC1, CCL2, PPP2CA, PIK3CA, MAPK8IP3, VANGL2, WIPI1, BMP8B, TNFRSF10A,
CSNK1D, MAP3K5, ADCY4, RELN, BANK1, MAP3K21, CD36, TLN1, PRKD2, FNDC1, FGF23, ZFP91, GCG, TGFB2, VAPB, ACVR1, BCAR3, NRK, DNAJB11, ADCY2, MAP2K5, CCL19, TAB1, NKX3-1, AVPI1,
CD27, HES1, TEK, EPGN, TNFRSF10B, SMYD3, C5AR2, LRP8, HDAC3, RBPMS, AXIN2, PRLR, PPP1R15A, EDN3, ITLN1, RAF1, WFS1, SBK2, SAA1, IL23A, EDN1, MAVS, MINK1, TAOK2, ILK,
AKT2, SFRP2, PRR5L, FGF4, FGF18, ACVRL1, KSR1, TLR3, TNK2, SOD1, GPR55, TIMP2, GDF10, SRPRB, OPRM1, PIN1, SEMA4C, ATF4, MUC20, PFKFB2, HDGF, EEF1A2, RIPK2, AJUBA, FZD8,
PELI2, CYSLTR2, C1QTNF1, INHBE, IL5, GADD45G, CCN2, EDNRB, LAMTOR2, HMGCR, PLCG1, CD4, STIL, RAP2C, ABL2, PIK3R5, PLA2G6, ATP6AP1, EMP2, PRKAR1B, MAPK3, GADD45B, FBXW7, IL26, DAB2IP,
RAPGEF2, MAP3K7, LACRT, ALK, AKAP9, PDIA5, LPAR2, TP53, SENP2, DUSP22, DIRAS1, PIK3CG, ITGA1, MAPK11, ATG14, SRCIN1, ERCC6, CCL21, GREM1, GADD45A, IFNG, IL1RN, HSPA2, KIDINS220, IFNA6,
RPS27A, LRRN3, KLHDC3, PPP2R3C, DCC, CRK, GNAI2, IL13, MMD2, INHBB, ACVR1B, PTK2, MADD, FGFR4, FGF7, CLSPN, FGR, BMP10, TAB3, ASNS, PAK2, GPR37L1, ERN1, FGF20, SRPRA,
CDKN1A, ITGA5, ATF3, ADIPOQ, GDF5, PLA2G2A, PILRB, LIF, P2RY1, IL15, IFNA10, AGT, TRAF7, TGFBR2, CSPG4, NODAL, DYNAP, PARP16, ICAM1, RIPK3, ATP2B4, WNT16, ITGB3, SERPINF2, DDX11,
AVP, C5AR1, MLST8, EGFR, PYCARD, MBTPS2, LRRK2, EPHA4, ADRA1B, DIXDC1, ZP4, ABL1, ERP29, IKBKG, ZNF16, UNC5CL, NTRK1, SPAG9, CSF3, IL20, CDK9, ZP3, MSTN, AXIN1, NOX1,
DDIT3, ANXA2, PDGFRB, PKD2, PRKAR1A, DAB1, PDGFRA, NIBAN1, MAP3K9, S1PR2, NBN, HFE, TPP1, ZEB2, MARK2, ADAM17, FBH1, FGF13, CD24, EDNRA, LEFTY2, CAPRIN2, GNG3, NRAS, KDR,
CUL7, LATS1, INHBA, EHD4, PRKAR2B, NPNT, FGF21, ANGPT1, NOX4, RASGRP1, IL24, THPO, BTBD10, PAK1, FZD1, HRAS, RAD50, CAV1, PKD1, CAV2, LYN, SOX9, EIF2S1, SERP1, IFNA17,
ADRA2B, WNT5A, PRKCZ, FZD10, SIRT1, CSK, RARA, RARRES2, FGFR3, MID1, LCP2, STK3, FNIP2, FZD7, HPX, RALB, MBTPS1, FZD4, ADRA2A, CCN1, PRKACB, ISL1, TENM1, TNFSF11, PDE5A,
CCNY, PLK1, CNTF, EIF2AK2, CSF2, PFN2, MAD2L2, AFAP1L2, GAB1, CALR, SYK, KRAS, ACSL1, HERPUD1, IL18, NENF, RYK, KISS1R, GDF7, TNFRSF14, CDC25B, ACVR2B, BMPER, PSMD10, ADORA2B,
MAPK14, MAPKAPK3, MAP3K10, VAV3, ARRB1, MAP3K6, CLIP3, KCTD20, VTN, GRB10, HYOU1, EFNA1, ITGA6, TRIM5, KDELR3, C1QTNF2, BAK1, PHIP, THBS1, TRAF4, DSTYK, CCND1, MAP3K11, CTF1, SORBS3,
DOK7, GDF11, AR, SRC, MAP2K2, FGFR1, IRAK1, F2R, FLT3LG, GRM1, TLR6, FZD5, VEGFA, EIF2AK3, EFNA5, PSRC1, RAP2A, DRD2, TPX2, CSNK2B, CLU, TOM1L1, S100A7, CCR7, MAP2K4,
CCL5, MAP2K6, TTK, MAP2K7, PRKAG2, ABCA7, MET, ADORA1, MOS, ADAM8, NOD2, MAP3K19, KIF14, ADRB2, FLT3, FGFR2, ALS2, KL, PLPP3, FIZ1, EZH2, DBNL, EXTL3, PLA2G5, IL6,
BDNF, GDF15, MAPKAPK2, BMPR1A, LRRK1, TXN, ARFGAP1, BCL10, DAXX, CRH, IL6R, INSR, MAP4K5, PARK7, WNK3, TFF2, TNFRSF11A, NDRG4, C5, AMBRA1, ACKR3, BMP7, PTPRC, HSP90AB1, CXXC1,
PTPN1, MAP3K2, VAV2, CDH2, CAMK1, TNFSF15, MAP2K3, PDGFA, RACK1, EGF, INS, ITSN1, IQGAP3, SHC2, IL11, MAP4K1, CSF1R, FLCN, EPO, CSF1, CDK10, MUSK, HSPA5, GDF6, MAP3K4,
MIF, MEF2C, F2RL1, PAK3, UBA52, HTR2A, SQSTM1, LPAR3, IGF2, HGF, FRS2, STK11, CARD10, IFNA14, MAPK1, CEMIP, RIPK1, GPER1, CENPE, IGF1R, TNFRSF1A, MAPRE3, ADCY9, XBP1, ECT2,
NTRK3, SEMA4D, CCL3, BRAF, GHRL, CIMAP3, ATF6, SSTR4, NGF, PDIA6, NPTN, CHI3L1, PDE6G, IGF1, JAK2, ADCYAP1, SEMA7A, PDGFC, BMP15, ANGPT4, F2, LEP, IL31RA, PRKCA, ARAF,
FLT1, DCTN1, BAD, VEGFC, SPRY2, LCK, PXN, CAMK2D, DIRAS2, S100A12, PIK3CB, GLIPR2, TLR9, UBC, PRR5, MTOR, IRAK2, ADD1, ERBB3, DLG1, ARRB2, MST1R, CCNQ, GRM4, PTK2B,
TBK1, TBX1, ATP6V0D1, VLDLR, MAP3K3, EREG, IFNK, WNT7B, ADCY1, LAMTOR1, TRAF2, SDCBP, PROK1, GDF9, DVL2, CCNK, NTF3, PDGFB, PRKCE, IL12B, GSK3A, MAGI3, GOSR2, CXCL8, HTR2B,
CDK5R2, MOB2, BMP3, IL1B, HACD3, ARHGAP8, MAP4K2, ERBB4, INHA, NEURL1, UCN, CDON, ADRA1A, GFPT1, PROM2, STRADB, MAPK15, CREBL2, FGF19, ALOX15, RPTOR, ACADVL, IFNB1, KLB, IFNA21,
DNAJC27, RAP2B, GATA1, MAPK9, SSR1, GCK, SOX2, CD44, MAGED1, PTPN11, GPRC5B, NEK1, TGFBR1, PLCB1, SYVN1, IL3, FNIP1, LPAR1, FGB, TATDN2, RICTOR, CCND2, MMD, MAP3K12, IL23R,
DAB2, SNX9, MOB1B, IFNA8, TRAF6, CIB1, SDC4, CDK5R1, GPR183, ITGB1, IL34, BMP4, SASH1, KIT, CTDSP2, CAB39, TLR4, TAOK3, TREM2, FLT4, FKBP14, FPR1, OPRD1, CDK5, IRS1,
CRLF1, PROX1, GLMN, IFNA4, HIPK2, IGFBP1, MAPKAPK5, PRKAA1, ARHGEF2, IL6ST, WNT1, GCKR, IL12A, ALOX12B, IL4, CHRNA3, GDF1, TAB2, IL2, TPD52L1, GDF2, RPS6KA5, AKTIP, ZBTB17, TSPYL2,
RGCC, SMAD4, CD74, CRKL, NCKAP1L, MAP3K20, MAP3K15, CAVIN3, INHBC, SNCA, SLC27A1, IGFBP3
